Liver Diseases, Alcoholic
Homo sapiens, Harmonizome dataset CTD Gene-Disease Associations

Link: http://ctdbase.org/detail.go?type=disease&acc=MESH:D008108
Set type: disease
Association: gene-disease associations by manual literature curation
Measurement: association by literature curation

Genes (116):
RBP4 SPP1 PNPLA3 COL1A1 AKT1 CCL2 GPX1 ALB CD14 TGFB1 PCNA IL1B IFNG CDKN1A MAPK3 ACTA2 ICAM1 CREB1 CAT GSK3B NOS2 BAX PPARG CD44 JUN
CCND1 GSTA4 CASP3 MPO IGF1 GPAM CD36 MAPK1 TNF GSR PPARGC1A ODC1 BCL2L1 CCL3 CDKN1C F2R TP53 TJP1 CCL5 HSPA9 GPX2 NFKBIA TIMP1 CYBB ACACA
CFLAR TUBA1B AGRN BCL2 AHR ACADS SLC2A4 VCAM1 SELE NCF1 PCK1 IKBKB F3 E2F1 FANCD2 CYCS APP CCL22 FAS UCP2 IL2 COL1A2 HSP90AA1 IL6 SFTPB
CEBPA PPARA FOS RXRA MFGE8 SIRT1 BCL3 RASD1 NOS3 CXCL8 SRC LPIN1 MAPK8 APOA1 TLR4 STAT1 VIM XDH PTGDS ELK1 ALDH1A1 STAR SOX9 MYC SOD1
CDK4 HMOX1 LPL GSTP1 HSPB1 TERF1 POR GATA3 S100B MAPK9 CYP2E1 MAP3K5 NFE2L2 NR1I3 TPI1 CSF2
